Organism: Drosophila melanogaster
Source: Alliance of Genome Resources disease annotations
Evidence codes: IEA electronic annotation

Associated genes (2):
- LamC (Lamin C): implicated via orthology, IEA based on LMNA (Hsa), Lmna (Mmu)
- Lam (Lamin): implicated via orthology, IEA based on LMNA (Hsa), Lmna (Mmu)

Disease: Charcot-Marie-Tooth disease type 2B1
A Charcot-Marie-Tooth disease type 2 that has material basis in homozygous mutation in the lamin A/C gene (LMNA) on chromosome 1q22.
Identifier: DOID:0110156
Synonyms: autosomal recessive axonal CMT4C1; autosomal recessive Charcot-Marie-Tooth disease type 2B1; Charcot-Marie-Tooth disease, axonal, autosomal recessive, B1; CHARCOT-MARIE-TOOTH DISEASE, AXONAL, AUTOSOMAL RECESSIVE, TYPE 2B1; Charcot-Marie-Tooth disease, axonal, Type 2B1; Charcot-Marie-Tooth disease, neuronal, Type 2B1
Parent terms: is a Charcot-Marie-Tooth disease type 2; is a autosomal recessive disease; is a Laminopathies
